Organism: Homo sapiens
Source: Probes & Drugs

Targets (16):
- ALOX12 (arachidonate 12-lipoxygenase, 12S type): biochemical pActivity 5.05
- CYP2C9 (cytochrome P450 family 2 subfamily C member 9): biochemical pActivity 5.9
- LEF: biochemical pActivity 5.5
- ALOX15 (arachidonate 15-lipoxygenase): biochemical pActivity 5.6
- CYP2D6 (cytochrome P450 family 2 subfamily D member 6 (gene/pseudogene)): biochemical pActivity 5.4
- FOLP: binding agent, inhibitor; drug target
- PHKA2 (phosphorylase kinase regulatory subunit alpha 2): biochemical pActivity 4.45
- CYP2C19 (cytochrome P450 family 2 subfamily C member 19): biochemical pActivity 5.9
- HPGD (15-hydroxyprostaglandin dehydrogenase): biochemical pActivity 4.45
- FBXO3 (F-box protein 3): biochemical pActivity 4.75
- CYP1A2 (cytochrome P450 family 1 subfamily A member 2): biochemical pActivity 5.5
- TGR: biochemical pActivity 5.8
- REP: biochemical pActivity 6.12
- HSD17B10 (hydroxysteroid 17-beta dehydrogenase 10): biochemical pActivity 5.65
- PKM (pyruvate kinase M1/2): biochemical pActivity 4.8
- FFP: biochemical pActivity 4.65

Compound: Silver sulfadiazine
